Compound: Enzalutamide
Species: Homo sapiens
Database: DSigDB
Evidence: text mining of abstracts

Genes named with it (2):
- GCK (glucokinase): PMID 23102837, 22258374, 21372223, 20398925, 22258371, 22035221
- AKR1B1 (aldo-keto reductase family 1 member B): PMID 22310230, 23341368, 23575870, 22583332, 22266222, 20823238
